Relations of Homo sapiens CCDC149 in curated interaction databases, through Pathway Commons

CCDC149 interacts with APP (BioGRID) [PMID 21832049]; DAPK1 (IntAct/BioGRID) [PMID 29513927]; MFHAS1 (IntAct/BioGRID) [PMID 29513927]; MKNK1 (IntAct/BioGRID) [PMID 32707033]; PRNP (IntAct/BioGRID) [PMID 18482256].